# chondroblast differentiation

Organism: Bos taurus
Source: Gene Ontology annotations
Aspect: biological process
Evidence codes: IEA electronic annotation

The process in which a mesenchymal cell, acquires specialized structural and/or functional features of a chondroblast. Differentiation includes the processes involved in commitment of a cell to a chondroblast fate. A chondroblast is a precursor cell to chondrocytes.

Genes annotated directly (3):
- FGF4 (fibroblast growth factor 4): involved in, IEA
- FGF2 (fibroblast growth factor 2): involved in, IEA
- GDF5 (growth differentiation factor 5): involved in, IEA

Identifier: GO:0060591
Parent terms: is a cell differentiation; part of cartilage development
